ATP binding (GO:0005524)
Caenorhabditis elegans, WormEnrichr library GO Molecular Function GeneRIF

Set type: genes linked to the term through PubMed papers that mention both

Genes (21):
let-418 mei-1 smcl-1 nrf-5 dpy-26 dop-3 arl-8 eff-1 unc-104 acox-1.1 pgp-12 haf-9 laf-1 jnk-1 haf-4 eri-1 acox-1.2 ced-7 dpy-27 dpy-28 let-7
